# abnormal DNA repair

Organism: Drosophila melanogaster
Source: FlyBase phenotype annotations (phenotypic class, or the anatomical structure affected)
Aspect: phenotypic class

Phenotype that is any abnormality in DNA repair (GO:0006281). 'DNA repair' is defined as: 'The process of restoring DNA after damage. Genomes are subject to damage by chemical and physical agents in the environment (e.g. UV and ionizing radiations, chemical mutagens, fungal and bacterial toxins, etc.) and by free radicals or alkylating agents endogenously generated in metabolism. DNA is also damaged because of errors during its replication. A variety of different DNA repair pathways have been reported that include direct reversal, base excision repair, nucleotide excision repair, photoreactivation, bypass, double-strand break repair pathway, and mismatch repair pathway.'

Genes whose perturbation gives this phenotype (54):
- Chrac-14 (Chromatin accessibility complex 14kD protein): Chrac-14<KG01051> PMID:24703848
- Marcal1 (Marcal1): Marcal1<K275M> (adult stage) PMID:28258182
- PolG1 (DNA polymerase gamma subunit 1): PolG1<D263A> (dominant, parental effect) PMID:31337756
- PolQ (DNA polymerase theta): PolQ<D2> PMID:7677944; PolQ<D2> PMID:7678905; PolQ<D1> PMID:6810065; 4 more
- mus306 (mutagen-sensitive 306): mus306<D1> (larval stage); mus306<D1> PMID:6785044; mus306<D1> PMID:7677944
- dod (dodo): dod<EY03779> (adult stage, recessive) PMID:34525372
- tefu (telomere fusion): tefu<atm-3> (larval stage) PMID:24352200
- Kdm5 (Lysine demethylase 5): Kdm5<140> (conditional) PMID:29764901
- dgrn (degringolade): dgrn<DK> PMID:26502056
- RecQ4 (RecQ4 helicase): RecQ4<14> (recessive) PMID:19572017
- phr (photorepair): phr<1>; phr<1> PMID:1376438; phr<mus304-D3> PMID:7677944; 3 more
- Spf45 (Spf45): Spf45<J23> PMID:17154718
- aurA (aurora A): aurA<949> (third instar larval stage, conditional) PMID:30612150
- Cat (Catalase): Cat<n1> (adult stage) PMID:26000719
- Nup107 (Nucleoporin 107kD): Nup107<E8> (dominant) PMID:26502056
- mus106 (mutagen-sensitive 106): mus106<D1>
- RpS3 (Ribosomal protein S3): RpS3<1> (adult stage, dominant) PMID:30947023; RpS3<2> (adult stage, dominant) PMID:30947023
- mus304 (mutagen-sensitive 304): mus304<D3> PMID:7677944; mus304<D1> PMID:10733527
- lok (loki): lok<E51> PMID:11728459
- mus311 (mutagen-sensitive 311): mus311<D3> PMID:6810065; mus311<D1> (larval stage) PMID:6810065
- PCNA (Proliferating cell nuclear antigen): PCNA<B1> PMID:9491395; PCNA<2735> (female) PMID:10747065
- mus302 (mutagen-sensitive 302): mus302<D1> PMID:6799744; mus302<D1> PMID:7678905
- Hinfp (Histone H4 transcription factor): Hinfp<2> (larval stage) PMID:34620709; Hinfp<2> (pupal stage) PMID:34620709; Hinfp<2> (adult stage, somatic clone) PMID:34620709; 2 more
- mus204 (mutagen-sensitive 204): mus204<A1>
- 14-3-3epsilon (14-3-3epsilon): 14-3-3ε<j2B10> PMID:10733527
- mus201 (mutagen-sensitive 201): mus201<D1> PMID:7678905; mus201<D1> PMID:6809529; mus201<D1> PMID:6799744; 1 more
- mus207 (mutagen-sensitive 207): mus207<A1> (larval stage)
- mus101 (mutagen-sensitive 101): mus101<unspecified> PMID:108678; mus101<D1> PMID:7678905; mus101<D1> PMID:6799744
- p53 (p53): p53<A2.3> (oogenesis) PMID:35023826; p53<5A-1-4> (oogenesis) PMID:35023826; p53<B41.5> (oogenesis) PMID:35023826
- okr (okra): okr<RU> PMID:18266476
- Rad60 (Rad60): Rad60<MI12051> PMID:26502056
- mus206: mus206<A1>; mus206<A1> PMID:9298117; mus206<A1> (larval stage) PMID:6810065
- PolD3 (DNA polymerase delta subunit 3): PolD3<L2> PMID:22532806; PolD3<L2> PMID:31537623
- Brca2 (BRCA2, DNA repair associated): Brca2<47> (adult stage) PMID:28258182; Brca2<56E> PMID:18266476
- PolH (DNA polymerase eta): PolH<12> PMID:22532806
- Mnn1 (Menin 1): Mnn1<e200> PMID:15333582
- Dna2 (DNA replication helicase/nuclease 2): Dna2<D1> PMID:35205357; Dna2<D2> PMID:35205357
- Blm (Bloom syndrome helicase): Blm<D2> PMID:8608940; Blm<D3> PMID:8608940
- nbs (nbs): nbs<1> (dominant) PMID:19395318
- mei-9 (meiotic 9): mei-9<a> PMID:1376438; mei-9<unspecified> PMID:108678; mei-9<a> PMID:7678905; 3 more
- Pdxk (Pyridoxal kinase): Pdxk<1> (larval stage) PMID:24651653
- CG7857 (uncharacterized protein): Otud6<C183A> PMID:39127721
- Fancl (fancl): Fancl<LL00701> PMID:25205745
- mei-218 (meiotic 218): mei-218<unspecified> PMID:108678
- Ogg1 (8-oxoguanine DNA glycosylase): Ogg1<f08013> (adult stage) PMID:30947023
- mei-41 (meiotic 41): mei-41<D14> PMID:1376438; mei-41<D3> (oogenesis) PMID:12807779; mei-41<unspecified> PMID:108678; 12 more
- spn-A (spindle A): spn-A<1> PMID:17660539
- PolZ1 (DNA polymerase zeta subunit 1): PolZ1<3B> PMID:22532806; PolZ1<A1>; PolZ1<A1> PMID:6799744; 3 more
- mus310 (mutagen-sensitive 310): mus310<D1> PMID:6799744; mus310<D1>
- Xpc (Xeroderma pigmentosum, complementation group C): Xpc<G1> PMID:7200926; Xpc<B1> (larval stage)
- grp (grapes): grp<fsA4> PMID:10733527; grp<06034> (embryonic stage) PMID:9197245
- RecQ5 (RecQ5 helicase): RecQ5<5> PMID:21203963
- Xrcc2 (X-ray repair cross complementing 2): Xrcc2<CC> (third instar larval stage) PMID:32006716
- PolE1 (DNA polymerase epsilon subunit 1): PolE1<pl10R> (first instar larval stage) PMID:21898761; PolE1<NIG.6768R> (third instar larval stage) PMID:21898761

Identifier: FBcv:0000423
Synonyms: DNA repair defective
Parent terms: is a abnormal stress response
